# response to 1-oleoyl-sn-glycerol 3-phosphate

Organism: Mus musculus
Source: Gene Ontology annotations
Aspect: biological process
Evidence codes: IDA direct assay

Any process that results in a change in state or activity of a cell or an organism (in terms of movement, secretion, enzyme production, gene expression, etc.) as a result of a 1-oleoyl-sn-glycerol 3-phosphate stimulus.

Genes annotated directly (1):
- Errfi1 (ERBB receptor feedback inhibitor 1): acts upstream of or within, IDA PMID:19683494

Further genes annotated to more specific terms (1):
- Lpar1 (lysophosphatidic acid receptor 1)

Identifier: GO:1904565
Synonyms: response to 1-oleoyl lysophosphatidic acid; response to LPA; response to lysophosphatidic acid; response to oleoyl lysophosphatidic acid; response to oleoyl-L-alpha-lysophosphatidic acid
Parent terms: is a response to lipid; is a response to organophosphorus; is a response to oxygen-containing compound
Child terms with annotated genes: cellular response to 1-oleoyl-sn-glycerol 3-phosphate (1)
